microRNA set: ribonuclease MRP complex
Species: Homo sapiens
Database: miEAA, miRPathDB GO Cellular component mature

microRNAs (1):
hsa-miR-1290
